# regulation of RNA export from nucleus

Organism: Homo sapiens
Source: Gene Ontology annotations
Aspect: biological process
Evidence codes: ISS sequence or structural similarity

Any process that modulates the frequency, rate or extent of the directed movement of RNA from the nucleus to the cytoplasm.

Genes annotated directly (1):
- KHDRBS1 (KH RNA binding domain containing, signal transduction associated 1): involved in, ISS

Further genes annotated to more specific terms (15):
AKAP8L, ALKBH5, CPSF6, DDX39A, DHX9, HHEX, IWS1, NCBP2, NEAT1, NRDE2, NSUN2, NUP153, SETD2, TPR, WNK1

Identifier: GO:0046831
Synonyms: regulation of RNA export from cell nucleus; regulation of RNA export out of nucleus; regulation of RNA transport from nucleus to cytoplasm; regulation of RNA-nucleus export
Parent terms: is a regulation of nucleobase-containing compound transport; is a regulation of nucleocytoplasmic transport
Regulates: regulates RNA export from nucleus
Child terms with annotated genes: regulation of mRNA export from nucleus (8); negative regulation of RNA export from nucleus (3); positive regulation of RNA export from nucleus (5)
